Organism: Homo sapiens
Source: Gene Ontology annotations
Aspect: biological process
Evidence codes: IDA direct assay; IEA electronic annotation; IMP mutant phenotype; ISS sequence or structural similarity

Genes annotated directly (9):
- IFNLR1 (interferon lambda receptor 1): involved in, IMP (part of antiviral innate immune response; occurs in CL:0005384) PMID:25930096
- PRELID1 (PRELI domain containing 1): involved in, IDA PMID:21364629; IDA PMID:23931759
- SLC35A4 (solute carrier family 35 member A4): involved in, IMP PMID:38580077
- IL4 (interleukin 4): involved in, ISS (occurs in microglial cell)
- IFNG (interferon gamma): involved in, ISS (occurs in bone marrow macrophage)
- OPN3 (opsin 3): involved in, IEA
- IFNAR1 (interferon alpha and beta receptor subunit 1): involved in, IMP (part of antiviral innate immune response; occurs in CL:0005384) PMID:25930096
- IL10RB (interleukin 10 receptor subunit beta): involved in, IMP (part of antiviral innate immune response; occurs in CL:0005384) PMID:25930096
- OAS1 (2'-5'-oligoadenylate synthetase 1): involved in, IDA (part of cellular response to interferon-beta) PMID:31817188

Further genes annotated to more specific terms (6):
- PINK1 (PTEN induced kinase 1)
- NUPR1 (nuclear protein 1, transcriptional regulator)
- SIRT3 (sirtuin 3)
- ISCU (iron-sulfur cluster assembly enzyme)
- PARK7 (Parkinsonism associated deglycase)
- VCP (valosin containing protein)

GO term: positive regulation of cellular respiration
Any process that activates or increases the frequency, rate or extent of cellular respiration.
Identifier: GO:1901857
Synonyms: activation of oxidative metabolic process; activation of oxidative metabolism; positive regulation of oxidative metabolic process; positive regulation of oxidative metabolism; up regulation of cellular respiration; up regulation of oxidative metabolic process
Parent terms: is a positive regulation of metabolic process; is a regulation of cellular respiration
Regulates: positively regulates cellular respiration
Child terms with annotated genes: positive regulation of mitochondrial electron transport, NADH to ubiquinone (3); positive regulation of oxidative phosphorylation (3)
